GO term: Ndc80 complex
Species: Dictyostelium discoideum
Database: Gene Ontology annotations
Description: An essential outer kinetochore complex involved in the attachment of microtubule ends to the chromosomes during mitosis.
Identifier: GO:0031262
Synonyms: Nuf2-Ndc80 complex
Parent terms: is a protein-containing complex; part of outer kinetochore
Aspect: cellular component
Evidence codes: IBA biological aspect of ancestor; IEA electronic annotation

Genes annotated directly (3):
- DDB_G0279553 (hypothetical protein): part of, IEA
- ndc80 (kinetochore protein Ndc80): part of, IEA; IBA
- spc25 (kinetochore protein Spc25): part of, IEA; IBA
